GO term: phosphotransferase activity, for other substituted phosphate groups
Species: Candida albicans SC5314
Database: Gene Ontology annotations
Description: Catalysis of the transfer of a substituted phosphate group, other than diphosphate or nucleotidyl residues, from one compound (donor) to a another (acceptor).
Identifier: GO:0016780
Parent terms: is a transferase activity, transferring phosphorus-containing groups
Child terms with annotated genes: UDP-N-acetylglucosamine-dolichyl-phosphate N-acetylglucosaminephosphotransferase activity (1); holo-[acyl-carrier-protein] synthase activity (1); CDP-alcohol phosphatidyltransferase activity (3); phosphatidyltransferase activity (2); mannose-ethanolamine phosphotransferase activity (3)
Aspect: molecular function
Evidence codes: IEA electronic annotation

Genes annotated directly: enables, IEA (4):
CAALFM_C100100CA, ALG7, PIS1, EPT1

Further genes annotated to more specific terms (7):
CAALFM_C105160CA, CHO1, GPI13, GPI7, LYS5, MCD4, PEL1
